# MP0002139 abnormal hepatobiliary system

Organism: Mus musculus
Source: Enrichr library MGI Mammalian Phenotype Level 3
Set type: genes associated with a phenotype

Genes (469):
Abca1, Abca5, Abcb11, Abcb1a, Abcb4, Abcc2, Abcg1, Abcg2, Abcg5, Abcg8, Acaca, Acadl, Acadm, Acads, Acadvl, Acox1, Ada, Adar, Adcyap1, Add2, Adipoq, Adipor1, Adipor2, Adk, Agpat2,
Agpat5, Ahr, Aire, Akt2, Alb, Aldh1a1, Alms1, Amacr, Anapc2, Angptl3, Apoa1, Apob, Apoc1, Apoe, Arl3, Arnt, As3mt, Asgr1, Atf2, Atf6, Atg7, Atox1, Atp7a, Atp7b, Atp8b1,
Atxn2, B2m, Bag3, Bbs2, Bbs4, Bcl6, Bco1, Bicc1, Bin3, Bloc1s4, Bmca, Brd2, C3ar1, C4b, Casp8, Cav1, Cbl, Cbs, Ccar2, Cckar, Cckbr, Ccl2, Ccndbp1, Ccng1, Ccr2,
Cdk2, Cdkn1a, Cebpa, Cebpb, Cenpe, Ces1d, Chd2, Chka, Chrm2, Chrm3, Chrm4, Chuk, Cidec, Clcn3, Clock, Col1a1, Cpt1c, Crem, Crtc2, Csf1, Scp2, Ctnnb1, Ctsl, Cxcl14, Cybrd1,
Cyp19a1, Cyp1a1, Cyp1a2, Cyp27a1, Cyp2e1, Cyp7a1, Cyp8b1, Cys1, Decr1, Dgat1, Dhcr7, Dicer1, Dlk1, Drosha, Dtx1, E2f2, Efs, Egfr, Egr1, Lbp, Ehhadh, Eif6, Elovl5, Entpd5, Epb41, Epor,
Ercc1, Ercc6, Espl1, Esr1, F2rl1, Fabp1, Fabp4, Fadd, Fads2, Fah, Faim, Fasl, Fasn, Fas, Fcgr2b, Fech, Ffar1, Fgf21, Fl1sa, Foxa2, Foxm1, Foxp3, FPW, Fstl3, Fth1, G6pc1,
Gba1, Gclc, Ghrh, Gjb1, Gk, Golm1, Gpam, Gpbar1, Gpd2, Gpr12, Gpr132, Gprc6a, Gsk3a, Gstz1, Gtf2ird1, Gys2, H19, H2, Hadha, Hadhb, Hba, Hbb, Hdac3, Heph, Hfe,
Hif1an, Hjv, Hk1, Hmox1, Hnf1a, Hnf1b, Hnf4a, Hprt1, Hrh1, Hs2st1, Hsd11b1, Hsd3b7, hubb, Hyal2, Ifng, Ifngr1, Ift88, Igf1sl1, Igf2bp1, Igfbp1, Ikbkb, Ikbkg, Il10, Il10rb, Il12rb2,
Il2, Il22, Il2rb, Il4ra, Il6ra, Il6st, Inha, Ins1, Ins2, Insig1, Insr, Invs, Iqgap2, Ireb2, Itih4, Itprid2, Jag1, Jarid2, Jchain, Jund, Kdm3a, Kit, Klb, Klf1, Kras,
Krt8, Lactb2, Lama4, Lat, Ldlr, Lect2, Lep, Lepr, Lig4, Lipa, Lipe, Liph, Lpin1, Lrp5, Lta, Ltf, Lyn, Malrd1, Man2a1, Map3k14, Map3k7, Gck, Mapk8, Mapk8ip1, Mapk9,
Mark2, Mark3, Mat1a, Mbtps1, Meox2, Met, Hgf, Mgat3, Mgat4a, Mlxipl, Mmut, Mogat2, Mpdk2, Mpdk6, Mpdk7, Mpdk8, Mpzl3, Mstn, Mta2, Mtf1, Mttp, Muc1, Mug1, n-TUtca2, Nckap1l, Ncoa3,
Ncoa6, Ncor2, Ndst1, Neil1, Nf2, Nfatc1, Nfe2l1, Nfe2l2, Nfkb1, Nfkb2, Ngfr, Nhil1, Nhil2, Nhil3, Nhil4, Nhil5, Nme1, NMF15, Nmu, Noct, Nos3, Npbwr1, Npc1, Npc1l1, Npc2,
Npy5r, Nr0b2, Nr1d1, Nr1h2, Nr1h3, Nr1h4, Nr1i2, Nr1i3, Nr3c1, Nr5a2, OBRQ13, OBRQ14, OBRQ16, Oca2, Onecut1, P2ry13, Pank1, Pask, Pcca, Pck1, Pctp, Pcyt2, Pecam1, Pemt, Pex13,
Pex2, Pex7, Phyh, Pitpna, Pitx3, Pkhd1, Pla2g15, Plau, Plaur, Plg, Plin2, Pnpla2, Pnrc2, Pou3f2, Ppara, Ppard, Ppargc1a, Ppargc1b, Ppia, Prkab1, Prkar2b, Prkci, Pkd1, Pkd2, Prkdc,
Prlh, Proc, Prox1, Psmd4, Psmg1, Pten, Ptger4, Ptpn11, Ptpn22, Ptprc, Pxmp2, Pzp2, Rad50, Raf1, Rag1, Rara, Rb1cc1, Rbl1, Rbp1, Rc3h1, Reg2, Rela, Relb, Retn, Rgn,
Rictor, Zfp36, Rps6, Rptor, Rtn4rl1, Rxra, Sat1, Sav1, Scap, Scarb1, Scd1, Scd2, Scg5, Sco2, Sec61a1, Sel1l, Sele, Selenop, Senp1, Serpinc1, Serpine1, Sgms2, Sh3bp2, Shmt1, Sirpa,
Sirt6, Slc10a2, Slc11a2, Slc20a1, Slc22a1, Slc22a5, Slc25a13, Slc26a1, Slc27a5, Slc2a4, Slc31a1, Slc39a2, Slc40a1, Slco1b2, Smad2, Smarcb1, Soat2, Socs1, Socs3, Sod2, Spta1, Sptb, Sptbn1, Sptlc2, Srebf1,
Stard3, Stard4, Stat3, Stat5a, Stat5b, Steap3, Stk3, Sumf1, Tank, Tcra-J, Tfr2, Tfrc, Tgfb1, Tgfbr2, TIMO, Timp3, Tlr4, Tlr5, Tmprss6, Tnf, Tnfaip3, Tnfaip8l2, Tnfrsf12a, Tnfrsf13b, Tnfrsf1a,
Tnfsf10, Tnip1, Trim24, Trpv1, Ttc7, Tub, Txnip, Uaca, Ucn3, Uggt1, Urah, Uros, Vhl, Vmbic8, Xbp1, Xylt2
